# Lung_Rohrbeck08_20genes_Adenocarcinoma

Organism: Homo sapiens
Source: GeneSigDB
Tissue: Lung
Study organism: Human
Platform: affy_HG-Focus
Source paper: PMID 18992152, table21

Table 2: Selection of significantly differentially expressed genes in adenocarcinomas focusing on cell structure  cell adhesion and oncogenesis. AC = adenocarcinoma  NT = normal lung tissue

Genes (18):
ARPC1B, COL1A1, DSC3, DSG3, ICAM1, ITGA3, ITGB2, KRT15, KRT5, KRT7, MSH3, MYB, PLS3, PNMA2, RABL2A, RABL2B, SERPINH1, TMSB10
